Organism: Mus musculus
Source: Alliance of Genome Resources curated wild-type expression
Aspect: anatomical structure

Genes expressed here (4):
- Slc29a4 (solute carrier family 29 (nucleoside transporters), member 4): (TS28, RNA in situ) PMID:17408864
- Elmo2 (engulfment and cell motility 2): (TS28, RNA in situ) PMID:31521773
- Elmo1 (engulfment and cell motility 1): (TS28, RNA in situ) PMID:31521773
- Dmrt2 (doublesex and mab-3 related transcription factor 2): (TS28, RNA in situ) PMID:41630050

Structure: orbital area
Identifier: EMAPA:38072
Parent terms: is a neocortex region
